# telomerase RNA stabilization (GO:0090669)

Organism: Homo sapiens
Source: miEAA, GO Annotations indirect mature

microRNAs (31):
- hsa-let-7b-5p
- hsa-miR-124-3p
- hsa-miR-1277-5p
- hsa-miR-16-5p
- hsa-miR-190a-3p
- hsa-miR-192-5p
- hsa-miR-215-5p
- hsa-miR-219b-3p
- hsa-miR-302f
- hsa-miR-30a-5p
- hsa-miR-3123
- hsa-miR-3675-3p
- hsa-miR-376a-2-5p
- hsa-miR-377-3p
- hsa-miR-3919
- hsa-miR-4684-5p
- hsa-miR-5008-5p
- hsa-miR-5011-5p
- hsa-miR-507
- hsa-miR-521
- hsa-miR-548at-5p
- hsa-miR-548c-3p
- hsa-miR-557
- hsa-miR-5579-5p
- hsa-miR-5580-3p
- hsa-miR-6089
- hsa-miR-615-3p
- hsa-miR-6771-3p
- hsa-miR-7112-5p
- hsa-miR-8485
- hsa-miR-935
